Organism: Homo sapiens
Source: RegNetwork

Targets (506):
TMEM69 CIITA PSMB8-AS1 VIM FASLG PIEZO1 AGBL2 ISG15 RELA ARHGAP24 ADGRF3 PEAK1 SRR HMGA1 INPPL1 ASIC2 GPR52 SPATA7 TOP3B FLRT2 DTX3L PAX6 FUT6 MAML2 LRRC31
PIGR C1R ASPSCR1 MAP3K11 ANKFY1 APP H4C2 RBM34 TMEM31 MIR1260B PUS3 MEF2C HOXA3 CHMP5 XKRX TBXAS1 YAP1 TSPAN5 SETD1B TTC33 STRIP1 IFNA1 MRPS23 CDK1 PLEKHF2
MIR5581 FOSL2 COL4A1 LY6G6F PKN1 KYNU CBX4 ZNF280A USP9X ZFYVE1 SNORD11B IFNA13 PANK1 TAS1R1 RALYL MAPK6 RGS7BP EBI3 MOCS1 CYBB TSHZ1 MRPL32 EHD4 MIR1468 ZEB2-AS1
IFNB1 EFCAB9 TRIM44 OR13C8 YWHAG ANK2 NOL4 SPRED2 SH2D3A STAT1 CXCL11 INSM2 BEX3 THEM6 DLL1 FLJ44635 HSDL2 CACNA1C RHOH IFNG CXCL16 STRADA EIF2S1 VCAM1 MED15
C17orf58 HLX FNIP1 GSE1 IFI6 PRAME FLJ38576 SPPL2A P2RX3 CD7 VPS11 GRINA NEBL HLA-A LTBP2 EXTL2 CCDC140 ERAP2 ZNF718 E2F3 M6PR WSCD1 YLPM1 CD40LG LRRC41
PTPN22 CA5A SPA17 SLC39A5 SNORA74B BRF1 APOC1 APOE PCDHB1 DLX1 HOXA-AS3 APOH IL27 LINC01121 TMEM38A VAC14 IRF9 LIMK1 AP1S3 PRPF19 CSAD KCNE1 LIN9 PCDH7 CCNB1
EEF1AKMT1 IFT140 GRHL1 MIR4680 PIK3R1 HOXA11 TFAP2A-AS1 ZNF536 OR4M1 ABCG5 MRGPRF PTBP2 QRSL1 TRMT6 EP300 CALHM6 SMARCD3 CCNE1 MIR4796 ROCK1P1 CD40 TRPM3 RHOBTB3 SNORA63 HTR3A
SOX6 COL4A6 PITX3 AAK1 TBX15 LDB2 PPP4R3B DCLRE1A EPAS1 FBXO22 FABP3 NR0B2 PLXNC1 MOXD1 SLC13A5 ASH1L-AS1 SP8 TOB1 SAMD9L TYSND1 LIPN ZYX FLJ42351 LMO1 CCDC116
CTRL ZNF608 SNORD11 VSTM2B OSM PRMT1 CFAP77 MIR196B PPP1R14C SLPI RBM26 PRAME-AS CHD4 GATA3-AS1 ETS2 YDJC MIR877 EIF2AK2 ASGR2 EIF2AK4 ZNF503-AS1 CFAP68 HPN ADAMTS17 C3
DPCD IL12A IRF2 CCL5 ADGRF5 NETO1 OTC PTPRA FAM133A TENT5A TNFSF10 AR STK3 DLG1 BST2 C10orf55 TAPBP AFF1 DYNC1H1 F3 HOXC9 LRRK1 IL15RA FOXP3 LY86
MYB METTL25 MIR569 FBXO32 LARGE2 MIR4540 SOCS1 MDH1B PI4KA FAM149A ATF3 CNOT9 FEZF2 FOXL2NB ANKRD30BL TMEM231 RPL37A OGN MNMIP1 MSANTD2 DAP3 SAT1 E2F1 PSMA3 CEACAM1
PDE4D DLK1 PSME2 ZNF595 TCF4 ESRRG MIR1248 RIMS2 SERPINA9 NUP214 MYH1 CDK2 NELFB SDF2L1 ARMCX4 AREG FANK1 SFN SNORA4 NUDT1 TAF8 WDR44 LGR4 MGME1 KCNN2
APOA2 CEP170P1 PSMB9 L3MBTL3 MIR5690 BCL10 SORBS1 GLI3 UBE2L3 TRIAP1 HECTD2 H2AC20 ANTXR1 HIVEP2 TLE3 ZFHX3 NCOA7 PRKACB MIR548H4 TGFB3 SNORD2 DUSP10 MIR548AU RCAN1 TRIM22
EIF2AK3 RBM5-AS1 TNFRSF4 WBP4 MEOX2 LINC01102 ARHGEF9 LOC100289511 CBX8 BCR FH CCR10 TPPP2 FGF21 IKBIP LGALS3BP CDK4 LONRF3 ETFB TOM1L1 TAP2 VPS26B BCL11A PPP1R1A PIGV
UBAC1 CDKN1A RPS12 LYL1 APOC2 PSMB8 LBX1-AS1 RCN1 ITGB1BP2 MMP9 MAPK1 PRODH2 IRX4 KL SH2D4B DNAJA2 FXYD1 ESR1 COL3A1 TAP1 KIF13B MIR4745 CACNA1G-AS1 PBX2 SHARPIN
IFIT3 FRMD6-AS1 PPP1R13L CYB561D1 EYA1 ZC3HAV1 TNS3 GPRASP3 KARS1 UQCRH SLC38A2 CCBE1 CCDC102A H3-3B EMX2 CXCL10 IL17RC OTX2 IL10 HARBI1 ASB9 TP53 TMPRSS11D PSMB10 KANK4
AMER1 RTP4 TRMT112 C10orf67 RERE CLIP3 PLEKHH3 NOTUM SOCS2 PKP4 TDRD7 RYBP SNORA81 PDE4DIP MEIS1-AS3 CASP7 ADD3 IL12B NCF2 RUNX1T1 IL6 MAPK1IP1L MIR4257 RSPH14 IFI16
GDF10 FOXO4 FBXO17 CDKN2B ATXN7L3 AMMECR1 OR4E2 NFKB1 IRF8 ASF1B ACTC1 TFG OTX1 EIF2AK1 RIGI ERBB3 DST SP110 HAMP ITGA5 BCL2 DKK3 RAB36 UBD TMEM140
BDNF LINC01619 NBAT1 SULT2A1 ZNF280B SMAD6 TMEM209 GEMIN7 XPO6 MLLT6 TSPAN6 HENMT1 KAT2B PRDM16 LRG1 TMEM51-AS1 TGIF1 HSPB6 HLA-G C1orf54 MIR181A2HG ERI3 ADAMTSL4 CHST11 NUB1
SALL1 BACE1 TWIST2 ZCCHC24 HOXB6 ABL1 OR6X1 RB1-DT RORB GPR161 USP18 ZPBP2 DIO2-AS1 ZNFX1 LINC01124 THRA POLH ETV4 LGR6 BPIFB2 DPEP1 SPATA22 HMX2 SIX3 SNAP29
MIR375 TMTC2 MIR568 SERPINI1 HOXC4 FIGN

Regulator: IRF1 (interferon regulatory factor 1)
